LINC00561
Homo sapiens, Enrichr library lncHUB lncRNA Co-Expression

Set type: genes whose expression correlates most with the named gene across public RNA-seq samples
Resource: https://amp.pharm.mssm.edu/lnchub/

Genes (100):
SLMAP, KCNMB1, SVIL, DEFB116, SYNC, KLHL20, SEC23A, NEXN, FLNC, EMILIN1, LPP, OR51V1, PRKG1, PTGFR, MAPK7, BMPER, JPH2, ACTG2, MYMX, CD248, FERMT2, ROR2, FOXP2, CALD1, ZFTA,
FSHR, SCARA5, DCAF12L2, KERA, RBFOX2, TSHZ3, LGI2, OLFML3, FILIP1L, IL11RA, P2RY14, IRAG1, GREM1, OSR2, TPM2, ADAM33, MFAP4, C1QTNF7, DACT3, ASB5, HSPB6, FOXF1, KANK2, MGAT4D, SLC36A3,
C1QTNF2, CHRDL2, ABL1, PRAMEF18, IGFBPL1, PRLH, MYOCD, MAP3K20, SMTN, DDR2, OR6C65, TGFB1I1, RSPO2, PIP5K1C, PDZRN3, PPP1R12A, ITGB1BP2, PDLIM7, OGN, TACR2, ZIM3, LRTM3, LMOD1, DCHS1, ROR1,
ADGRA2, ITGA8, DMPK, FLNA, PDLIM3, CACNG5, PODN, OLFML2B, FAT4, CHRM2, NID1, OVOL3, OR52M1, IHO1, PCDH18, CAPN6, FKBP14, HSPB7, COL14A1, SCARF2, OR12D3, GSC2, ASB2, GPR20, BNC2
